Organism: Drosophila melanogaster
Source: Gene Ontology annotations
Aspect: molecular function
Evidence codes: IMP mutant phenotype

Genes annotated directly (1):
- CNT2 (Concentrative nucleoside transporter 2): enables, IMP PMID:34965418

Further genes annotated to more specific terms (7):
- Papst2 (PAPS transporter 2)
- PMP34 (Peroxisomal Membrane Protein 34)
- Ant2 (Adenine nucleotide translocase 2)
- sesB (stress-sensitive B)
- w (white)
- SCaMC (Short Calcium-binding Mitochondrial Carrier)
- sll (slalom)

GO term: purine ribonucleotide transmembrane transporter activity
Enables the transfer of a purine ribonucleotide, any compound consisting of a purine ribonucleoside (a purine organic base attached to a ribose sugar) esterified with (ortho)phosphate, from one side of a membrane to the other.
Identifier: GO:0005346
Parent terms: is a purine nucleotide transmembrane transporter activity; is a carbohydrate derivative transmembrane transporter activity
Child terms with annotated genes: ATP transmembrane transporter activity (4); ADP transmembrane transporter activity (3); 3'-phosphoadenosine 5'-phosphosulfate transmembrane transporter activity (2); AMP transmembrane transporter activity (1); cyclic-di-GMP transmembrane transporter activity (1); ABC-type 3',5'-cyclic GMP transmembrane transporter activity (1)
